Organism: Homo sapiens
Source: MSigDB 2026.2.Hs, GO biological process

Members (16):
BMP4, TBX2, NFIB, FGF10, CTSH, NKX2-1, TNF, FGFR2, FGF7, CDC42, TCF21, CELSR1, WNT7B, CTSZ, SOX11, SRSF6

Gene set: GOBP_LUNG_MORPHOGENESIS
lung morphogenesis
Exact source: GO:0060425
